Organism: Homo sapiens
Source: ChEA3 tissue library, pancreas
Content: genes co-expressed with the factor in samples of this tissue

Co-expressed genes (300):
AMMECR1L, CHIC1, NBN, OSGIN2, SHLD2, SIRT1, SMCR8, DCLRE1A, ALKBH8, RRN3, OTUD6B, AC092835.2, ANKRD40, DNAJC13, SUZ12, ZNF860, GTF2A1, PRKAA1, AL109923.1, ZNF227, LARP4, NUFIP2, TOMM70, B4GALT6, CCNT1,
ZSCAN20, RAB6A, STAG1, OPA1, CSGALNACT2, DCAF17, BIRC2, RNF169, FCF1P2, ZNF845, SPAG9, ICE1, PDSS2, HS2ST1, ATF2, MCL1, ACTR2, ATL2, ZNF484, RP11-136C24.3, RP11-12J10.3, ZNF45, USP37, TARS1, FSIP1,
DDX6, SP3, PDS5A, HMG20A, ZNF449, RP11-453E17.3, FAM76B, ZNF304, FZD6, FBXL3, HECTD1, ZNF184, TRAPPC11, PARG, H2BP1, IPMK, MSL2, FAT1, KLHL27, RAP2A, TRUB1, EXOC6, GCC1, INTS2, TNPO3,
YTHDF3, MIER3, OTULIN, POLR1E, RNF217, ZNF461, MTM1, PICALM, AGPS, VIRMA, RAPGEF6, PPP4R3B, RNF111, PLEKHB2, SMURF2P1, WWP1, LRRC8C, NAA50, RNF19A, ZFP91, WDFY1, FBXO34, WAPL, OBI1, STAM,
CTD-2285G11.1, DCUN1D4, PPP4R3A, ZNF680, ZNF569, PSME4, BTBD1, PIKFYVE, RPS6KC1, TMX2P1, AKAP10, NXT2, TUBGCP3, F8, ASTE1, ELOVL5, PITPNB, KLHL5, SMIM13, TCEA1, LYSMD3, ZBTB5, BIVM-ERCC5, NAA30, GUF1,
RMI1, POT1, GXYLT1, ALS2, PIK3CB, SENP1, ZNF678, CCDC93, PTPN4, ZBTB24, TAF2, COPS2, ASB7, CANX, THAP12P9, PTEN, TCF12, CDV3, WDCP, KLHL28, FAM91A1, FUBP1, R3HCC1L, CRKL, RGPD4,
SOCS5, XPO4, LPGAT1, RP11-145E5.5, ATP13A3, RP11-420K14.6, UHMK1, ZNF317, MTMR2, GORAB, DTWD2, SOCS4, RP11-446E9.1, PAQR3, CUL5, RAB23, GTF2E1, ZNF41, SLC30A5, VPS8, BEND3P3, INTS7, ZNF146, USP31, ZBTB6,
ZNF137P, THAP12, FBXO38, RAP1AP, USP32P3, ADNP2, FNIP1, RP11-432B6.3, UTP25, CUL2, ZNF679, NSMAF, COX10, DCAF1, EIF4G2, RP13-346H10.2, WDR48, TRIT1, ABRAXAS2, RC3H2, PRELID3BP10, PHKA1, WDR47, ZC3H7A, STRN,
ST13P20, HNRNPF, HPS3, USPL1, ST13P16, RPL7P50, XRCC6, RP5-1021I20.4, SMG8, TMEM184C, TBCEL, HBS1L, RP11-173A6.2, KBTBD8, AAGAB, ATP6V1A, PPP6R3, PPM1B, ZNF805, DHX15, HERC2P10, RP3-399J4.1, ADH5P3, MAGOH2P, TRIM23,
CAPRIN1, LRIT3, RP11-30L15.4, HNRNPA1P66, RNF139, AZIN1, HNRNPK, FAM199X, CTD-2116N17.1, XXBAC-B562F10.12, PPP1CC, OR10AE1P, CTB-1I21.2, EPB41L2, RELCH, KLHL2P1, PALM2AKAP2, RNF20, TMEM26, GZF1, ZNF736P5Y, NUP153, RP11-372K20.1, NUP98, KAT14,
BTBD10P1, CTB-50E14.5, BEND3P2, ADAM7, AC002519.6, SPHAR, RP11-57B24.2, UBE2CP1, SLC25A15P2, FBXW11, RP11-791G16.4, RP11-32B5.2, UBR5, RP11-162I7.2, RPL21P75, ZSCAN32, SNX16, CSNK1A1, AC069282.6, RP11-225N10.3, RP5-1053E7.3, TBC1D23, RP11-293D9.2, ZNF354C, CTAGE15,
RP11-423F24.3, PDE7B, RP11-58H15.3, CHCHD3P3, CTD-2119L1.1, ADH5P2, DYRK3, CTD-2571L23.9, PIGPP2, RP11-101E19.8, ZNF736P6Y, METTL15P3, RP11-1082L8.1, RP11-361A23.2, GABPA, FAM8A3P, ZFRP1, RP11-341D18.6, POLR2B, RP11-47G4.1, ATP2C1, GPATCH11P1, RP11-10F11.2, INTS4, RP11-81H14.3

Transcription factor: ZNF436 (zinc finger protein 436)
